Relations of Homo sapiens B3GALNT1 in MSigDB transcription factor motif sets, through Pathway Commons

B3GALNT1 has its expression controlled by AHR; DDIT3.